# XBP1 (X-box binding protein 1)

Organism: Homo sapiens
Source: ChEA3 tissue library, liver
Content: genes co-expressed with the factor in samples of this tissue

Co-expressed genes (300):
LPCAT3, FOXA1, ALG2, TXNDC11, SLC35B1, ERP44, FGB, CAPN13, PDIA5, FGG, CEBPG, CIAO2A, GP2, HPX, DDC, PLPP6, PRDX4, GOLPH3, ESRP2, CCR6, C5, PTP4A1, GJB2, AGPAT2, SAR1B,
IDH1, LBP, FGA, SERPINA1, FOXA3, MPC1, TMBIM6, PON2, CMTM8, GATA4, SRPRB, PRDX3, SEC11C, FNDC4, DHRS7, SLC39A14, ANKS4B, TMCO1, IDH2, DNAJC1, CCDC117, TMED2, ALG5, LMX1B, NIPSNAP1,
PPP1R1A, GYG2, ZNF552, HABP2, ABCC11, PEX13, PPFIBP2, LRG1, MLPH, ISOC1, TMEM120A, LLNLR-304A6.2, PSAPL1, RP5-996D20.3, PLPBP, DECR2, SPDEF, RNF128, AQP3, PEBP1, MPPE1, TM9SF2, DNAJB9, RWDD2A, SYAP1,
SLC43A1, TMED5, SERPINA3, GNRHR2, YIPF1, MAPK4, KLB, ABHD3, CREB3L3, ELAPOR1, KIAA0319L, WNK4, EI24, SNTB1, SPINK4, SERPINF2, CLDN2, SERP1, HERC2P5, HERC2P8, CISD2, TBC1D21, RPL29P7, PLPP5, MAN1A1,
RBM47, LNX2, TM6SF2, TMEM192, DNAJC3, GOLT1A, RPL37P15, MPC2, DPAGT1, GRAMD4P8, SC5D, PRUNE1P1, AK3, SYVN1, RAB27A, AFF3, LMAN2, TMED9, SMPDL3A, DHODH, HMGN2P17, RET, ERP29, SRRD, SLC25A20,
XKR9, C11orf24, CRAT, PTPRT, MOCOS, GGT2P, SIGMAR1, CLSTN2, CTD-2046J7.1, TOX3, REEP5, TTC6, ZNG1F, MYH13, STBD1, ZDHHC9, NPY1R, CFAP54, PID1, AC016142.1, AC104981.1, AL133335.1, SLC31A1, GGCX, AKR1A1,
TRPS1, AGT, ALG1L8P, GOSR1, RP11-350D17.3, PATJ, PRXL2A, ALG1L1P, RP11-208P4.1, INHBC, SLC25A33, SHROOM1, SURF4, COX11, FKBP11, MAGT1, TXN2, GLDC, MYO6, TCAIM, DERL2, AGXT2, RP13-213K19.1, PDSS2, IL13RA1,
ZG16B, INHBE, EBP, RPN1, SCGB2A2, TPST1, NDUFS2, ZBTB42, PDIA3, CFB, MGST1, ORM1, RPL21P12, ATF5, NDUFV3, RP11-977G19.10, REG4, MTHFS, RP11-383B24.3, SUCLG1, GPC6, TIMM17A, CHPT1, SSR1, CYP4Z2P,
GGT4P, OXSM, MYO7A, DNAJC25, SEC63, SLC2A10, KDELR2, MSMB, HNRNPA1P57, DNAJB11, DTX4, PRADC1, MTND5P18, CELSR1, FAM107B, ADAM2, KCTD6, HACD3, MTCH2, HM13, TMEM254, ACTL8, TPD52L1, CCNC, SLC9B2,
AGTR1, ST6GAL1, ALG1, KB-1562D12.2, HMOX2, RDH14, NAT1, ACOT1, RP11-346M5.1, MTND5P24, NPC1L1, CPB1, SPCS2, NOSTRIN, TSPAN6, HSD17B11, SLC1A1, RPRD1B, CAMSAP3, LGR4, CFHR4, PDF, KRTAP4-16, ZNF511-PRAP1, RPL31P1,
CTB-50L17.14, KLHDC2, DNAJA3, SERPINA5, TMX2, NHERF1, ITIH6, THPO, PROS1, KIF21A, BORCS7, NBPF6, SLC67A2, NUCB2, ACBD7, PGC, CD302, SPINK1, TMEM212, ISOC2, HOOK1, A2M, HID1, RP11-497H16.5, SMIM14,
GUSB, SLC25A4, TMED10, TPD52, EDEM1, MKX, ZNF814, ARHGAP8, FABP5P14, PDSS1, SGK3, MEGF9, AKR7L, FAM27E2, CCDC149, CCL15, ANAPC13, SLC35C1, KCNT2, HPN, DGAT1, IFNAR1, MYDGF, GCH1, NR1H3
